Organism: Homo sapiens
Source: Orphanet rare diseases and associated genes

Associated genes (1):
- PTS (6-pyruvoyltetrahydropterin synthase): disease-causing germline mutation(s)

Disease: 6-pyruvoyl-tetrahydropterin synthase deficiency
A rare form of hyperphenylalaninemia due to tetrahydropterin (BH4) biosynthesis deficiency, leading to central dopamine and serotonin deficiency, and characterized by infantile-onset neurological disease of variable severity ranging from mild forms with normal neurological development to severe forms with hypotonia, developmental delay, complex movement disorder dominated by dystonia or dystonia parkinsonism.
Identifier: ORPHA:13
Parent terms: is a Hyperphenylalaninemia due to tetrahydrobiopterin deficiency
